Organism: Homo sapiens
Source: miEAA, miRTarBase mature

microRNAs (4):
hsa-miR-409-5p, hsa-miR-409-3p, hsa-miR-7-5p, hsa-miR-34a-5p

microRNA set: RSU1
